Structure: pm7D
Species: Caenorhabditis elegans
Database: Alliance of Genome Resources curated wild-type expression
Description: Pharyngeal muscle cell
Identifier: WBbt:0004305
Parent terms: is a pm7

Genes expressed here (1):
- pnc-1 (nicotinamidase): (Nematoda Life Stage, in situ reporter) PMID:24753121
